GO0015467 g protein activated inward rectifier potassium channel activity
Mus musculus, miEAA, miRWalk GO mature

microRNAs (7):
mmu-miR-149-5p mmu-miR-223-3p mmu-miR-24-3p mmu-miR-297a-5p mmu-miR-30e-5p mmu-miR-340-5p mmu-miR-362-5p
